GO term: oxidoreductase activity
Species: Xenopus laevis
Database: Gene Ontology annotations
Description: Catalysis of an oxidation-reduction (redox) reaction, a reversible chemical reaction in which the oxidation state of an atom or atoms within a molecule is altered. One substrate acts as a hydrogen or electron donor and becomes oxidized, while the other acts as hydrogen or electron acceptor and becomes reduced.
Identifier: GO:0016491
Synonyms: redox activity
Parent terms: is a catalytic activity
Child terms with annotated genes: monooxygenase activity (115); steroid dehydrogenase activity (24); oxidoreductase activity, acting on CH-OH group of donors (125); oxidoreductase activity, acting on the CH-CH group of donors (59); oxidoreductase activity, acting on the CH-NH2 group of donors (20); oxidoreductase activity, acting on the CH-NH group of donors (25); oxidoreductase activity, acting on NAD(P)H (26); oxidoreductase activity, acting on other nitrogenous compounds as donors (3); oxidoreductase activity, acting on a sulfur group of donors (43); oxidoreductase activity, acting on diphenols and related substances as donors (2); oxidoreductase activity, acting on peroxide as acceptor (35); oxidoreductase activity, acting on single donors with incorporation of molecular oxygen (23); oxidoreductase activity, acting on paired donors, with incorporation or reduction of molecular oxygen (190); oxidoreductase activity, acting on superoxide radicals as acceptor (8); oxidoreductase activity, acting on metal ions (12); oxidoreductase activity, acting on CH or CH2 groups (8); oxidoreductase activity, acting on iron-sulfur proteins as donors (3); oxidoreductase activity, acting on the aldehyde or oxo group of donors (39); oxidoreductase activity, acting on phosphorus or arsenic in donors (2); oxidoreductase activity, acting on X-H and Y-H to form an X-Y bond (4); dioxygenase activity (82); transmembrane monodehydroascorbate reductase activity (2)
Aspect: molecular function
Further genes annotated only to more specific terms: 470
Evidence codes: IEA electronic annotation; ISS sequence or structural similarity

Genes annotated directly (1):
- adi1.L (acireductone dioxygenase 1 L homeolog): enables, IEA; ISS

Genes annotated directly: enables, IEA (194):
fdxr.S, mecr.L, aifm2.L, prdx4.L, akr1c1.L, nox1.L, cybb.L, ptgr1.L, tyrp1.S, hibadh.L, XB5731323.S, adh7.S, ndufs1.L, tmlhe.L, suox.L, aldh4a1.L, sqor.S, gmpr2.S, fads6.S, vat1.L, aifm3.S, hephl1.L, sdha.S, aox3.L, tp53i3.S,
aldh1a3.S, cryl1.S, cryzl1.L, XB5760632.L, suox.S, aldh1l2.L, aspdh.S, vat1.S, cybrd1.L, uevld.L, XB5816429.L, akr1d1.S, akr1b1.S, XB5992703.L, ptgr1.2.L, aldh7a1.S, akr1a1.L, prdx4.S, cybrd1.S, oxnad1.S, vat1l.L, aldh3a2.S, nnt.L, aldh9a1.S, aldh1b1.L,
adh4.L, aldh5a1.S, adh5.L, mdh1.S, f5.L, aldh1a3.L, maoa.L, fads1.L, sord.L, gsr.L, gmpr.L, cygb.L, oxnad1.L, akr1b1.L, aldh5a1.L, adh1c.S, acox1.S, acox2.L, ldhb.S, sqor.L, por.S, adhfe1.S, impdh2.L, nnt.S, aldh6a1.L,
ndufv2.L, aldh3a2.L, iyd.L, tyrp1.L, hao2.L, fasn.L, rrm2.2.L, paox.L, aox1.S, aldh16a1.S, aldh16a1.L, XB5836416.L, ppox.L, fads2.S, dct.L, XB5895996.L, prdx5.S, hadha.L, prdx3.S, prdx2.L, aldh18a1.L, glud1.S, prdx1.L, txnrd3.L, sdhb.L,
sdha.L, sord.S, etfdh.L, dld.L, akr1a1.S, ptgr3.L, kdm1b.L, cyb5r2.S, aldh1a2.L, prdx6.L, ehhadh.S, cyb5r3.S, cryl1.L, cygb.S, vat1l.S, mecr.S, ldha.L, akr1c2.L, akr1c3.L, smox.L, gby.L, aifm1.L, smox.S, kdm1a.L, ldha.S,
fads1.S, mdh2.S, tmlhe.S, aldh3b2.L, akr1c4.S, aifm2.S, akr1c8.S, adh1b.L, pyroxd1.L, prdx1.S, pycr1.L, impdh1.L, ndufs1.S, cyb5r4.S, ndor1.L, aldh3b1.L, tyr.S, aldh1a1.L, glud1.L, prdx3.L, por.L, cyb5r2.L, hadh.L, cyb5r3.L, nos1.L,
rrm2b.S, nos2.L, ptgr3.S, pyroxd2.L, XB5992703.S, gstk1.S, prdx5.L, acox1.L, ptgr1.3.L, impdh2.S, prdx6.S, hao2.S, hadha.S, aldh1l2.S, nox5.S, akr1d1.L, sdhb.S, pipox.L, rtn4ip1.L, bbox1.S, nos2.S, gstk1.L, hibadh.S, cyb561.L, XB5994047.L,
rnls.L, il4i1.L, mdh2.L, aifm3.L, rrm2.L, aldh1a1.S, fdxr.L, aldh2.L, dld.S, adh1a.S, fads2.L, cryz.L, aldh6a1.S, akr1c2.S, nos3.L, aldh1a2.S, aldh1l1.L, ldhb.L, aldh7a1.L
